Organism: Mus musculus
Source: Enrichr library Allen Brain Atlas
Set type: genes expressed above or below the brain average in a brain structure
Resource: http://www.brain-map.org/

Up-regulated or higher (301):
Dgkb, Snap23, C4ORF50, Rps6ka5, Thra, Hmgcr, Tmem120b, Pnliprp2, Rundc1, Drd1, Prss12, Inf2, S100pbp, Gpank1, Ppp1ca, Otulinl, Asphd2, Phox2b, Kcnab1, Tacr1, Rgs9, Fbxo36, Trim50, Smpd3, Adgrf4,
Prkar2b, Ucn, Slk, Serpina9, C10ORF90, Tssc4, Klhl2, Cxcl2, Sdcbp2, Rsph4a, Klk9, Mchr1, Nup93, Tsen34, Pde10a, Gnal, Gnb4, Kctd10, Necab2, Cpa6, Kazn, Kera, Gbp5, C20ORF27, Dlx6,
Mob3a, Mme, Ppp2r2a, Otor, Cstf3, Ceacam20, Casz1, Hrh3, Upf3b, Ddost, Exosc5, Lingo3, Bcr, Ppp1r7, Gcnt2, Arg2, Fcer2a, Rbks, Ppp6r1, Clrn1, Ngef, Cnot7, Ahctf1, Rbm41, Coch,
Slc41a1, Nalcn, Sumo3, Shb, Fndc7, Phactr1, Rab3d, Actl6b, Acvr1c, Usp26, Ripk3, Slc41a2, Pcdhb12, Ndufaf4, Wnt10a, Ddx5, B3gnt2, Ube2v1, Ptpmt1, Kcna4, Ric8b, Polr2k, Ccn2, Myo1b, Cdk5rap1,
Ptpru, Mrgprx1, Prph, Acvrl1, Klk5, Sypl2, Fbxl16, Myh9, Tlnrd1, Entpd8, Cacnb1, Rasgef1a, Rgs20, Slc23a1, Smad4, Aco1, Strn, Ca12, Ace2, Tyro3, Rbm18, Ankmy2, Tesc, Trim26, Bcorl1,
C17ORF59, Adcy5, Spock3, Togaram2, Arhgap19, Rev1, Tmem126a, Cacng4, Sgms2, Rasgef1b, OR5J2, Ddx19b, Chl1, Osbpl8, Chmp4c, Ppp1r2, Gdf1, Rgs8, Lgals2, Pard3, Pde7b, ZNF565, Prkcb, Plxna2, Ccin,
Slc4a4, Ino80, Ypel2, CYP4F22, Aurka, Id4, Adamts4, Actn1, Gnb5, C18ORF21, Itga5, Cap1, Hs3st2, Mrm2, Arpp21, Abl1, Nanos2, Dsg2, Rarb, Aff3, Rcn1, Or8i2, Hacd2, Ahrr, Dok2,
Lpl, Trem2, Adora2a, Gng7, Pttg1ip, Ece1, Gpr155, Rasd2, Xrcc6, Ctnna1, Ndst1, Irx1, Fbxl3, Gripap1, Elmod1, Slc6a13, Rasgrp2, Ubxn6, Kremen1, Rgs4, Drd2, Gnao1, Tgif2lx1, Zfyve28, Gsg1l,
Cd3d, Akap1, Ppp4r4, Htr2a, Rhoh, Dlgap3, Gpr6, Tmem88, Kcnj2, Myh10, Cdx2, Ankra2, Chmp1b, Cwh43, Cyld, Kcnk2, Oprk1, Tbc1d8, Htr1b, Atp2b1, Fhip2b, Sytl5, Adad1, Actr3, Gpr88,
Msx2, Zswim6, Cdk19, Bmp3, Rbfox1, MGC50722, Pigm, Kif23, Acy1, Cdc42ep3, Pdyn, Rag1, Ptpn1, Slc37a2, Cacna2d3, Cyba, Gsto2, Pcmtd1, Trim17, Zfp524, Ablim2, Penk, Gpr83, Speg, Mst1,
Snx8, Gabrd, Tpst1, Zfp366, Epcam, Serpine2, Cpsf3, Clip4, Tent2, Gzma, Sertad4, Ankrd53, Tomm70a, Tmem40, Aurkb, Nucb2, Zfx, Dach1, Fam110b, Gprin3, Doc2b, Ppp1r9a, Ppp2r5d, Cd4, Man1a,
Traip, Ivns1abp, P4ha1, OR11L1, Lmo7, Lcn6, Mctp1, Cbr3, Kcnip2, Loxl2, Stk26, Sdk1, Rgs2, Chrm4, Sh2d5, Cpne4, Hmbs, Dkk2, Fcgbp, Pthlh, Asb7, Pmepa1, Bcl11b, Erlin1, Lrrk2,
Atxn7l3b

Down-regulated or lower (300):
Abcg8, Acacb, Acp6, Adipor2, Adpgk, Agrp, Agxt2, Ahsg, Akap12, Aldh9a1, Alpk3, Ampd1, Antkmt, Antxrl, Apex2, Arfip1, Arhgap6, Arhgef26, Arid3a, Armc3, Arsk, Atg9b, Bend6, C11ORF94, C12ORF73,
C14ORF166, C15ORF27, C1ORF228, C1ORF50, C1ORF52, C1ql2, C21ORF62, C22ORF23, C2ORF44, C2ORF72, C5ORF46, Ca13, Cabp4, Calr3, Carmil3, Cars1, Catsperg2, Ccnd3, Ccne2, Ccno, Cdkn2aip, Cecr2, Cetn1, Cfap251, Cgnl1,
Chfr, Chpt1, Chtf18, Clcn7, Cldn4, Clhc1, Clk3, Cln6, Clrn3, Cmtm8, Col15a1, Col16a1, Ctsw, CXORF21, CYP4F2, Dach2, Dact1, Ddx51, Ddx55, Dennd1b, Depdc7, Dlgap5, Dnajc5g, Dydc2, Dync2h1,
Eif2b3, Elf2, Ell3, Emb, Eml3, Ensa, Eras, ERVFRD-1, Fabp1, Fam170b, Fam181b, Fam89b, Fam8a1, Fancc, Fastkd2, Fcf1, Fhdc1, Folr2, Fpgs, Frrs1, Fsd1l, Galm, Gast, Gch1, Gcsh,
Gdf11, Gemin7, Ghsr, Gjb5, Gjb6, Glb1l3, Gmps, Golga5, Gpc2, Gpr183, Gprc5b, Gprin2, Grap, Grk1, Grk4, Hck, Hdac1, Hdac7, Hebp2, Hspg2, Htra2, Icmt, Ift172, Igsf10, Il17re,
Impdh1, Ipo8, Iqsec1, Itga8, Jph2, Kctd21, Kdm4d, KIAA0040, Klc4, Klhl14, Klhl25, Kndc1, Lamp1, Laptm4a, Lax1, Lctl, Letm2, Limd1, Lin52, Lin54, Liph, Lmod2, LOC100507656, Lrp8, Lsm5,
Ly75, Mael, Maged2, Manba, Map3k4, Mapk15, Marco, Matn3, Mc3r, Med18, Micall2, Minpp1, Mipol1, Mmp14, Mmp15, Mmp28, Mmp7, Msx1, Myb, Naaladl2, Naglu, Nat8b-ps, Nfkbid, Tec, Nrbp1,
Nrip2, Odf2, Odf2l, Or10v1, Or1d2, Or4c3, Osr2, P2rx5, P2rx6, P3h2, Pacsin2, Pafah1b3, Pals1, Parva, Pbld1, Pcdh7, Pcdha2, Pcdhga6, Pde6c, Pdik1l, Phf20, Phldb2, Pik3ap1, Pilra, Pkhd1,
Pak1, Podxl2, Pon2, Prlr, Prmt7, Prnd, Prpsap1, Prr18, Prrg4, Prune2, Psd2, Psmb9, Psme2, Pstk, Ptgfr, Rassf8, Rcbtb2, Rnf7, Samd4, Sanbr, Scarf2, Scgn, Scml4, Sdsl, Sectm1b,
SERPINB1, Sesn2, Slc13a3, Slc22a5, Slc25a39, Slc2a2, Slc34a3, Slc38a2, Slc5a12, Slurp1, Smarca4, Smoc1, Sowahb, Sp8, Srd5a3, Srprb, Steap2, Syce2, Tafa4, TAZ, Tbx3, Tcf19, Tdp2, Tgif2, Thsd4,
Tinagl1, Tjp3, Tmem106c, Tmem145, Tmem171, Tmem247, Tmem41a, Tmem43, Tmem45b, Tmigd1, Tnxb, Togaram1, Tpcn2, Tpra1, Traf3, Traf5, Trim56, Trp73, Tshz2, Tspan8, Tstd2, Ttc38, Ttc4, Ttll7, Tubd1,
Tyk2, Tyw3, Ubash3a, Ube2l6, Ubxn2a, Unc13c, Usp40, Usp50, Vamp1, Vars1, Vpreb3, Vsig10, Vwa5b2, Vwce, Wwp2, Xcl1, Zbtb40, Zbtb41, Zbtb49, Zc3hav1, Zdhhc3, Zfp202, Zfp24, ZNF205, ZNF790

Gene set: laterostriatal stripe
